Organism: Homo sapiens
Source: Harmonizome dataset GO Molecular Function Annotations 2015
Set type: molecular function

Genes (9):
AKAP6, CIB1, MYH9, NUP153, PDCD6, PRIMA1, RAPSN, SLC4A1, TPR

Gene list: protein anchor
Interacting selectively and non-covalently with both a protein or protein complex and a membrane, in order to maintain the localization of the protein at a specific location on the membrane. (Gene Ontology, GO_0043495)
Link: http://amigo.geneontology.org/amigo/term/GO:0043495
